# beta-N-acetylgalactosaminidase activity

Organism: Homo sapiens
Source: Gene Ontology annotations
Aspect: molecular function
Evidence codes: IEA electronic annotation

Catalysis of the hydrolysis of terminal non-reducing N-acetyl-D-galactosamine residues in N-acetyl-beta-D-galactosaminides.

Genes annotated directly (1):
- GM2A (ganglioside GM2 activator): contributes to, IEA

Identifier: GO:0032428
Parent terms: is a beta-N-acetylhexosaminidase activity
